# ERKs are inactivated

Organism: Homo sapiens
Source: miEAA, miRPathDB Reactome mature

microRNAs (17):
hsa-miR-216b-5p hsa-miR-143-3p hsa-miR-550a-3p hsa-miR-3157-3p hsa-miR-584-5p hsa-miR-302d-5p hsa-miR-2114-5p hsa-miR-7973 hsa-miR-9-3p hsa-miR-4644 hsa-miR-371b-3p hsa-miR-1178-3p hsa-miR-3977 hsa-miR-4306 hsa-miR-423-3p hsa-miR-302b-5p hsa-miR-185-5p
